Set: nps
Organism: Homo sapiens
Source: Harmonizome dataset GeneRIF Biological Term Annotations
Set type: biological term
Association: gene-biological term associations from literature-supported statements describing functions of genes
Measurement: association by literature curation
neuropeptide S.  (NCBI Entrez Gene Database, 594857)

Genes (11):
NPS, LMX1B, MMP1, KLC1, VASP, MAPT, APP, IL1B, NPSR1, MEFV, BMP2
